ACRIDONE
Homo sapiens, Probes & Drugs

Targets (9):
- LMNA (lamin A/C): biochemical pActivity 4.5
- GAA (alpha glucosidase): biochemical pActivity 4.43
- RORC (RAR related orphan receptor C): biochemical pActivity 5.1
- ALDH1A1 (aldehyde dehydrogenase 1 family member A1): biochemical pActivity 4.6
- GLA (galactosidase alpha): biochemical pActivity 4.5
- KDM4E (lysine demethylase 4E): biochemical pActivity 4.7
- HPGD (15-hydroxyprostaglandin dehydrogenase): biochemical pActivity 4.45
- HTT (huntingtin): biochemical pActivity 4.45
- ATM (ATM serine/threonine kinase): biochemical pActivity 4.75
